# Bisnorcholic acid

Organism: Homo sapiens
Source: Harmonizome dataset HMDB Metabolites of Enzymes
Set type: metabolite
Association: protein-metabolite associations by manual literature curation
Measurement: association by literature curation

Genes (9):
SLC10A1, SLC10A2, SLCO1A2, SLCO1B1, ABCB11, ABCC3, FABP6, SLCO4A1, SLCO1B3

Link: http://www.hmdb.ca/metabolites/HMDB02082
